Therapeutic Target Database, patented-recorded target

Drugs by highest clinical status
Patented: US9156852, 38 (inhibitor); US9156852, 1 (inhibitor); US9156852, 105 (inhibitor)

Function: Tyrosine kinase that functions as cell surface receptor for fibrillar collagen and regulates cell differentiation, remodeling of the extracellular matrix, cell migration and cell proliferation. Required for normal bone development. Regulates osteoblast differentiation and chondrocyte maturation via a signaling pathway that involves MAP kinases and leads to the activation of the transcription factor RUNX2. Regulates remodeling of the extracellular matrix by up-regulation of the collagenases MMP1, MMP2 and MMP13, and thereby facilitates cell migration and tumor cell invasion. Promotes fibroblast migration and proliferation, and thereby contributes to cutaneous wound healing.
EC number: EC 2.7.10.1
Class: Kinase
Synonyms: Tyrosine-protein kinase TYRO10; Receptor protein-tyrosine kinase TKT; Neurotrophic tyrosine kinase, receptor-related 3; Discoidin domain-containing receptor tyrosine kinase 2; Discoidin domain receptor 2; DDR2; CD167 antigen-like family member B
Gene: DDR2
Target: Discoidin domain-containing receptor 2 (DDR2)
